Gene set: exenatide
Species: Homo sapiens
Database: Harmonizome dataset CTD Gene-Chemical Interactions
Link: http://ctdbase.org/detail.go?type=chem&acc=C074031
Set type: chemical
Association: gene-chemical associations by manual literature curation
Measurement: association by literature curation

Genes (7):
- ACP5 (acid phosphatase 5, tartrate resistant)
- AKT1 (AKT serine/threonine kinase 1)
- ALB (albumin)
- GLP1R (glucagon like peptide 1 receptor)
- LEPR (leptin receptor)
- SFTPA1 (surfactant protein A1)
- SLC30A8 (solute carrier family 30 member 8)
